Organism: Caenorhabditis elegans
Source: Alliance of Genome Resources curated wild-type expression

Genes expressed here (1):
- hlh-14 (Helix-loop-helix protein 14): (Nematoda Life Stage, in situ reporter) PMID:21698137

Structure: Caappv
post-embryonic cell of pedigree Caappv
Identifier: WBbt:0007105
Parent terms: is a post-embryonic cell
